Factor: vab-15 (Homeobox protein vab-15)
Species: Caenorhabditis elegans
Database: GTRD 18.06
Method: at least one ChIP-seq meta-cluster of the factor in the promoter, -1000 to +100 bp from the transcription start site

Bound genes (21):
- 21ur-13185 (ncRNA)
- 21ur-1804 (ncRNA)
- 21ur-615 (ncRNA)
- atad-3 (ATPase family AAA domain-containing protein 3)
- C06B3.6 (DUF3444 domain-containing protein)
- C06B3.7 (uncharacterized protein)
- C26D10.4 (GHMP kinase N-terminal domain-containing protein)
- cnk-1 (Connector enhancer of kinase suppressor of ras)
- eel-1 (HECT-type E3 ubiquitin transferase)
- emb-1 (Anaphase-promoting complex subunit emb-1)
- hel-1 (Spliceosome RNA helicase DDX39B homolog)
- K07D4.2 (GIY-YIG domain-containing protein)
- K10D2.5 (uncharacterized protein)
- K12H4.5 (uncharacterized protein)
- mog-4 (putative pre-mRNA-splicing factor ATP-dependent RNA helicase mog-4)
- nrde-2 (Nuclear exosome regulator NRDE2)
- prp-19 (Pre-mRNA-processing factor 19)
- spcs-3 (Signal peptidase complex subunit 3)
- T21C12.11 (ncRNA)
- unc-49 (Gamma-aminobutyric acid receptor subunit beta;Neur_chan_memb domain-containing protein;Neurotransmitter-gated ion-channel ligand-binding domain-containing protein;Neurotransmitter-gated ion-channel transmembrane domain-containing protein;uncharacterized protein)
- Y62F5A.12 (Reverse transcriptase domain-containing protein)
